# unc13d

Organism: Homo sapiens
Source: Harmonizome dataset GeneRIF Biological Term Annotations
Set type: biological term
Association: gene-biological term associations from literature-supported statements describing functions of genes
Measurement: association by literature curation

unc-13 homolog D (C. elegans). This gene encodes a protein that is a member of the UNC13 family, containing similar domain structure as other family members but lacking an N-terminal phorbol ester-binding C1 domain present in other Munc13 proteins. The protein appears to play a role in vesicle maturation during exocytosis and is involved in regulation of cytolytic granules secretion. Mutations in this gene are associated with familial hemophagocytic lymphohistiocytosis type 3, a genetically heterogeneous, rare autosomal recessive disorder. [provided by RefSeq, Jul 2008] (NCBI Entrez Gene Database, 201294)

Genes (8):
FAS, GZMB, PRF1, RAB27A, STX11, STXBP2, UNC13D, XIAP
